Compound: PD120636
Species: Homo sapiens
Database: Probes & Drugs

Targets (8):
- KDM4E (lysine demethylase 4E): biochemical pActivity 4.6
- DNAB: biochemical pActivity 5.2
- NPSR1 (neuropeptide S receptor 1): biochemical pActivity 4.9
- FFP: biochemical pActivity 4.8
- RAD51 (RAD51 recombinase): biochemical pActivity 4.92
- MAPK1 (mitogen-activated protein kinase 1): biochemical pActivity 4.8
- RORC (RAR related orphan receptor C): biochemical pActivity 4.45
- MAPT (microtubule associated protein tau): biochemical pActivity 4.55
